Organism: Homo sapiens
Source: Orphanet rare diseases and associated genes

Associated genes (1):
- GJA1 (gap junction protein alpha 1): disease-causing germline mutation(s) (gain of function), PMID:25168385

Disease: Autosomal dominant palmoplantar keratoderma and congenital alopecia
A rare genetic skin disorder characterized by absence of scalp and body hair and palmoplantar keratoderma, without other hand complications.
Identifier: ORPHA:1010
Parent terms: is a Ectodermal dysplasia syndrome; is a Autosomal dominant disease with diffuse palmoplantar keratoderma as a major feature
